MHC class II protein complex
Sus scrofa, Gene Ontology annotations

A transmembrane protein complex composed of an MHC class II alpha and MHC class II beta chain, and with or without a bound peptide or polysaccharide antigen.

Identifier: GO:0042613
Parent terms: is a MHC protein complex
Aspect: cellular component
Evidence codes: IBA biological aspect of ancestor; IEA electronic annotation

Genes annotated directly (1):
- B2M (beta-2-microglobulin): part of, IBA

Genes annotated directly: part of, IEA (8):
CD74, SLA-DRB1, SLA-DMB, SLA-DMA, A0ABB5UQ16, HLA-DRA, SLA-DOA, SLA-DQA

Genes annotated directly: part of, IEA; IBA (5):
- HLA-DOB
- P15980
- P15981
- P15983
- SLA-DQB1 (swine leukocyte antigen complex, class II, DQ beta 1)
